FENOLDOPAM BROMIDE
Homo sapiens, DGIdb

Targets (5):
- BLM (BLM RecQ like helicase): DTC
- EHMT2 (euchromatic histone lysine methyltransferase 2): DTC
- KCNH2 (potassium voltage-gated channel subfamily H member 2): DTC
- POLI (DNA polymerase iota): DTC
- RECQL (RecQ like helicase): DTC
